PFOCR Pathway Figure Associations 2024
Organism: Homo sapiens
Source: Harmonizome
Sets of genes/proteins extracted from pathway figures in research publications using optical character recognition, updated for 2024

## PMC10568316__F1
Multifunctional role and mechanism of IMφs in NEC pathogenesis (Pathway Figure Optical Character Recognition, )
Genes: ARG1, BMP2, CXCL5, IGF1, TNF

## PMC2645860__F2
Pathogenetic mechanisms of CCAAT enhancer binding protein alpha (C/EBPA) dysfunction (Pathway Figure Optical Character Recognition, )
Genes: BCR, CBFB, EBP, NOTCH1, TRIB2

## PMC10473100__F3
Necroptosis and Alzheimer’s Disease: Pathogenic Mechanisms and Therapeutic Opportunities (Pathway Figure Optical Character Recognition, )
Genes: ABO, MLKL, RIPK3, TNF

## PMC2064840__F9
Divergent TGFB signaling pathways induce transcriptional regulation through Smads and translational regulation through the mTORC1 pathway (Pathway Figure Optical Character Recognition, )
Genes: SMAD2, SMAD3, SMAD4

## PMC2133067__F8
Working model of the PTEN regulatory network (Pathway Figure Optical Character Recognition, )
Genes: PTEN, SRC

## PMC2790404__F2
Viral infection elicits a variety of antiviral cellular responses (Pathway Figure Optical Character Recognition, )
Genes: IFNE, IRF3, TLR3

## PMC10389819__F6
C-Phycocyanin Ameliorates the Senescence of Mesenchymal Stem Cells through ZDHHC5-Mediated Autophagy via PI3K/AKT/mTOR Pathway (Pathway Figure Optical Character Recognition, )
Genes: MSC, MTOR, ZDHHC5

## PMC11357207__F4
Working model to propose ABC-transporter mediated cholesterol efflux reduces the pro-inflammatory immune response that initially occurs from T (Pathway Figure Optical Character Recognition, )
Genes: ABCA1, ABCG1, TLR4

## PMC10540347__F10
SQLE Knockdown inhibits bladder cancer progression by regulating the PTEN/AKT/GSK3B signaling pathway through P53 (Pathway Figure Optical Character Recognition, )
Genes: GSK3B, PTEN, SQLE

## PMC3149764__F3
Emerging roles of JAK-STAT signaling pathways in adipocytes (Pathway Figure Optical Character Recognition, )
Genes: GH1, IFNG, LIF, OSM, PRL

## PMC10474147__F14
Mechanism underlying oxeiptosis (Pathway Figure Optical Character Recognition, )
Genes: AIFM1, KEAP1, PGAM5

## PMC2633485__F8
Proposed mechanism of PDGF signaling in the lens epithelial cells (Pathway Figure Optical Character Recognition, )
Genes: EGFR, GRB2, SRC

## PMC10886332__F3
Co-expression network for the PP group based on lncRNA key regulators (Pathway Figure Optical Character Recognition, )
Genes: COMP, NOCT

## PMC10540332__F7
Combined transcriptomic and metabolomic analysis of alginate oligosaccharides alleviating salt stress in rice seedlings (Pathway Figure Optical Character Recognition, )
Genes: LAP3, PEPB, PEPD

## PMC10748332__F5
Signaling pathways involved in neuroprotective mechanisms (Pathway Figure Optical Character Recognition, )
Genes: FOXO3, MTOR, PPA2, TNF

## PMC11212332__F7
Characterisation of sRNAs enriched in outer membrane vesicles of pathogenic Flavobacterium psychrophilum causing Bacterial Cold Water Disease in rainbow trout (Pathway Figure Optical Character Recognition, )
Genes: EEA1, SOCS1, SOCS3

## PMC230332__F7
Extracellular and intracellular antagonism of BMP signaling by myostatin and TGFB (Pathway Figure Optical Character Recognition, )
Genes: BMP2, BMP7, SMAD1, SMAD2, SMAD3, SMAD5

## PMC10040407__F8
Exosomes secreted from cardiomyocytes suppress the sensitivity of tumor ferroptosis in ischemic heart failure (Pathway Figure Optical Character Recognition, )
Genes: ACSL4, GPX4, TH

## PMC2574839__F2
Androgen synthesis pathway and therapeutic targets (Pathway Figure Optical Character Recognition, )
Genes: HSD3B1, HSD3B2, SRD5A1, SRD5A2

## PMC3047603__F3
CYP17 inhibitors for prostate cancer therapy (Pathway Figure Optical Character Recognition, )
Genes: CYP11A1, HSD17B3, HSD3B2, OMA1, RDH5, SRD5A1

## PMC3065826__F1
Metabolism, Cell Surface Organization, and Disease. (Pathway Figure Optical Character Recognition, )
Genes: EGFR, GAL, GALT, MGAT1, MGAT2, MGAT5

## PMC2756058__F1
Pathway of cellular processing of cobalamin (OH-cbl) and location of main enzyme defects in the pathway leading to methylmalonic acidemias and cobalamin metabolic disorders (Pathway Figure Optical Character Recognition, )
Genes: CBL, MCEE, MMAA, MMAB, MMACHC, MMADHC

## PMC11206339__F1
Common synthesis pathway for testosterone from cholesterol and its subsequent conversion into estrogenic and androgenic active metabolites (Pathway Figure Optical Character Recognition, )
Genes: CYP11A1, CYP17A1, CYP19A1, HSD17B3, HSD3B1, SRD5A1

## PMC10758458__F2
Advances in the role of microRNAs associated with the PI3K/AKT signaling pathway in lung cancer (Pathway Figure Optical Character Recognition, )
Genes: ABCC1, ABCC2, ABCC4, ABCC5, ABCG2, KEAP1

## PMC3005738__F1
Metabolic pathway of tamoxifen (Pathway Figure Optical Character Recognition, )
Genes: CYP2B6, CYP2C19, CYP2C9, CYP2D6, NAT1, SULT1A1

## PMC10949864__F3
Mechanisms for the extracellular acidification inducing alterations of Ca2+ fluxes (Pathway Figure Optical Character Recognition, )
Genes: CNP, GPR4, TRPC1, TRPC4, TRPC5, TRPV1

## PMC1698527__F10
Model for the transduction of DNA damage signals to the splicing machinery (Pathway Figure Optical Character Recognition, )
Genes: ATM, ATR, TAF1, TAF2, TAF3, TAF4

